# GOBP__2FE_2S_CLUSTER_ASSEMBLY

Organism: Mus musculus
Source: MSigDB 2026.2.Mm, GO biological process

[2Fe-2S] cluster assembly

Members (10):
- Lyrm4 (LYR motif containing 4)
- Nfs1 (nitrogen fixation gene 1 (S. cerevisiae))
- Iscu (iron-sulfur cluster assembly enzyme)
- Glrx5 (glutaredoxin 5)
- Glrx3 (glutaredoxin 3)
- Bola2 (bolA family member 2)
- Hscb (HscB iron-sulfur cluster co-chaperone)
- Ndufab1 (NADH:ubiquinone oxidoreductase subunit AB1)
- Fdx2 (ferredoxin 2)
- Fxn (frataxin)

Exact source: GO:0044571
